Gene list: magec1
Species: Homo sapiens
Database: Harmonizome dataset GeneRIF Biological Term Annotations
Description: melanoma antigen family C1. This gene is a member of the melanoma antigen gene (MAGE) family. The proteins of this family are tumor-specific antigens that can be recognized by autologous cytolytic T lymphocytes. This protein contains a large number of unique short repetitive sequences in front of the MAGE-homologous sequence, and therefore is about 800 aa longer than the other MAGE proteins. [provided by RefSeq, Jul 2008] (NCBI Entrez Gene Database, 9947)
Set type: biological term
Association: gene-biological term associations from literature-supported statements describing functions of genes
Measurement: association by literature curation

Genes (3):
CTAG1B, MAGEC1, CHI3L1
